GOBP_SOMATIC_STEM_CELL_POPULATION_MAINTENANCE
Mus musculus, MSigDB 2026.2.Mm, GO biological process

somatic stem cell population maintenance

Exact source: GO:0035019

Members (55):
- Yap1 (yes-associated protein 1)
- Sox4 (SRY (sex determining region Y)-box 4)
- Bcl9 (B cell CLL/lymphoma 9)
- Lbh (limb-bud and heart)
- Nr5a2 (nuclear receptor subfamily 5, group A, member 2)
- Apc (APC, WNT signaling pathway regulator)
- Sox9 (SRY (sex determining region Y)-box 9)
- Kat6a (K(lysine) acetyltransferase 6A)
- Sall1 (spalt like transcription factor 1)
- Fgfr3 (fibroblast growth factor receptor 3)
- Six2 (sine oculis-related homeobox 2)
- Sfrp1 (secreted frizzled-related protein 1)
- Zhx2 (zinc fingers and homeoboxes 2)
- Cdx2 (caudal type homeobox 2)
- Spi1 (Spi-1 proto-oncogene)
- Vangl2 (VANGL planar cell polarity 2)
- Taf6l (TATA-box binding protein associated factor 6 like)
- Rbpj (recombination signal binding protein for immunoglobulin kappa J region)
- Bcl9l (B cell CLL/lymphoma 9-like)
- Fgf10 (fibroblast growth factor 10)
- Sox2 (SRY (sex determining region Y)-box 2)
- Tfap2c (transcription factor AP-2, gamma)
- Braf (B-Raf proto-oncogene, serine/threonine kinase)
- Rest (RE1-silencing transcription factor)
- Klf10 (Kruppel-like transcription factor 10)
- Elf5 (E74-like factor 5)
- Lig4 (ligase IV, DNA, ATP-dependent)
- Lrp5 (low density lipoprotein receptor-related protein 5)
- Ldb1 (LIM domain binding 1)
- Cul4a (cullin 4A)
- Ascl2 (achaete-scute family bHLH transcription factor 2)
- Nog (noggin)
- Myc (Myc proto-oncogene, bHLH transcription factor)
- Raf1 (Raf1 proto-oncogene, serine/threonine kinase)
- Hmga2 (high mobility group AT-hook 2)
- Taf5l (TATA-box binding protein associated factor 5 like)
- Tbx1 (T-box 1)
- Tcf7l2 (transcription factor 7 like 2, T cell specific, HMG box)
- Kit (Kit proto-oncogene receptor tyrosine kinase)
- Gata2 (GATA binding protein 2)
- Wnt9b (WNT family member 9B)
- Ski (ski proto-oncogene)
- Bmp7 (bone morphogenetic protein 7)
- Wnt7a (WNT family member 7A)
- Nr2e1 (nuclear receptor subfamily 2, group E, member 1)
- Tcf7l1 (transcription factor 7 like 1 (T cell specific, HMG box))
- Trp63 (transformation related protein 63)
- Vps72 (vacuolar protein sorting 72)
- Cdkn2a (cyclin dependent kinase inhibitor 2A)
- Esrrb (estrogen related receptor, beta)
- Ldb2 (LIM domain binding 2)
- Hes1 (hes family bHLH transcription factor 1)
- Zfp36l2 (zinc finger protein 36, C3H type-like 2)
- Gsdma3 (gasdermin A3)
- Prdm16 (PR domain containing 16)
